Disease: parathyroid gland disease
Species: Drosophila melanogaster
Database: Alliance of Genome Resources disease annotations
Description: An endocrine system disease that is located in the parathyroid gland.
Identifier: DOID:11201
Synonyms: disease of parathyroid glands; Parathyroid Disease; parathyroid diseases; Parathyroid Disorder; parathyroid disorders
Parent terms: is a endocrine system disease
Child terms with annotated genes: hypoparathyroidism (34); hyperparathyroidism (13); Parathyroid Neoplasms (2)
Evidence codes: IEA electronic annotation

Associated genes (1):
- Hr96 (Hormone receptor-like in 96): implicated via orthology, IEA based on VDR (Hsa)

Further genes annotated to more specific terms (45):
- Cdc45 (Cell division cycle 45)
- CG31121 (uncharacterized protein)
- CG3808 (uncharacterized protein)
- CG7497 (uncharacterized protein)
- CG9701 (uncharacterized protein)
- Crk (Crk oncogene)
- CycD (Cyclin D)
- Dcr-1 (Dicer-1)
- dod (dodo)
- dsh (dishevelled)
- enok (enoki mushroom)
- Es2 (Es2)
- esn (espinas)
- gcm (glial cells missing)
- gcm2 (gcm2)
- grn (grain)
- Hira (hira)
- hyx (hyrax)
- iav (inactive)
- jumu (jumeau)
- mbc (myoblast city)
- MED15 (Mediator complex subunit 15)
- Mnn1 (Menin 1)
- mRpL15 (mitochondrial ribosomal protein L15)
- mRpL40 (mitochondrial ribosomal protein L40)
- mt:ATPase6 (mitochondrial ATPase subunit 6)
- Myc (Myc)
- nan (nanchung)
- org-1 (optomotor-blind-related-gene-1)
- p120ctn (p120 catenin)
- pasha (partner of drosha)
- Pi4KIIIalpha (Phosphatidylinositol 4-kinase III alpha)
- pk (prickle)
- PlexB (Plexin B)
- rl (rolled)
- sea (scheggia)
- sfl (sulfateless)
- SIDL (Shal Interactor of Di-Leucine Motif)
- slgA (sluggish A)
- sog (short gastrulation)
- Tango2 (Transport and Golgi organization 2)
- Tbce (Tubulin-binding cofactor E)
- Trxr1 (Thioredoxin reductase 1)
- Trxr2 (Thioredoxin reductase 2)
- Ufd1 (Ubiquitin fusion-degradation 1-like)
